Spinalcord, Brain
Mus musculus, singleCellBase

Papers: DISC:a highly scalable and accurate inference of gene expression and structure for single-cell transcriptomes using semi-supervised deep learning
Tissue: Brain

Markers, PMID 32650816 (1):
Pdella
